Gene set: PLEC
Species: Homo sapiens
Database: Harmonizome dataset NURSA Protein-Protein Interactions
Description: plectin. Plectin is a prominent member of an important family of structurally and in part functionally related proteins, termed plakins or cytolinkers, that are capable of interlinking different elements of the cytoskeleton. Plakins, with their multi-domain structure and enormous size, not only play crucial roles in maintaining cell and tissue integrity and orchestrating dynamic changes in cytoarchitecture and cell shape, but also serve as scaffolding platforms for the assembly, positioning, and regulation of signaling complexes (reviewed in PMID: 9701547, 11854008, and 17499243). Plectin is expressed as several protein isoforms in a wide range of cell types and tissues from a single gene located on chromosome 8 in humans (PMID: 8633055, 8698233). Until 2010, this locus was named plectin 1 (symbol PLEC1 in human; Plec1 in mouse and rat) and the gene product had been referred to as "hemidesmosomal protein 1" or "plectin 1, intermediate filament binding 500kDa". These names were superseded by plectin. The plectin gene locus in mouse on chromosome 15 has been analyzed in detail (PMID: 10556294, 14559777), revealing a genomic exon-intron organization with well over 40 exons spanning over 62 kb and an unusual 5' transcript complexity of plectin isoforms. Eleven exons (1-1j) have been identified that alternatively splice directly into a common exon 2 which is the first exon to encode plectin's highly conserved actin binding domain (ABD). Three additional exons (-1, 0a, and 0) splice into an alternative first coding exon (1c), and two additional exons (2alpha and 3alpha) are optionally spliced within the exons encoding the acting binding domain (exons 2-8). Analysis of the human locus has identified eight of the eleven alternative 5' exons found in mouse and rat (PMID: 14672974); exons 1i, 1j and 1h have not been confirmed in human. Furthermore, isoforms lacking the central rod domain encoded by exon 31 have been detected in mouse (PMID:10556294), rat (PMID: 9177781), and human (PMID: 11441066, 10780662, 20052759). The short alternative amino-terminal sequences encoded by the different first exons direct the targeting of the various isoforms to distinct subcellular locations (PMID: 14559777). As the expression of specific plectin isoforms was found to be dependent on cell type (tissue) and stage of development (PMID: 10556294, 12542521, 17389230) it appears that each cell type (tissue) contains a unique set (proportion and composition) of plectin isoforms, as if custom-made for specific requirements of the particular cells. Concordantly, individual isoforms were found to carry out distinct and specific functions (PMID: 14559777, 12542521, 18541706). In 1996, a number of groups reported that patients suffering from epidermolysis bullosa simplex with muscular dystrophy (EBS-MD) lacked plectin expression in skin and muscle tissues due to defects in the plectin gene (PMID: 8698233, 8941634, 8636409, 8894687, 8696340). Two other subtypes of plectin-related EBS have been described: EBS-pyloric atresia (PA) and EBS-Ogna. For reviews of plectin-related diseases see PMID: 15810881, 19945614. Mutations in the plectin gene related to human diseases should be named based on the position in NM_000445 (variant 1, isoform 1c), unless the mutation is located within one of the other alternative first exons, in which case the position in the respective Reference Sequence should be used. [provided by RefSeq, Aug 2011] (NCBI Entrez Gene Database, 5339)
Link: http://www.ncbi.nlm.nih.gov/gene/5339
Set type: interacting protein
Association: protein-protein associations by co-occurrence of proteins in complexes recovered using IP-MS
Measurement: protein complex by immuno-precipitation followed by mass spectrometry

Genes (1):
EPPK1
